GO term: negative regulation of CD40 signaling pathway
Species: Gallus gallus
Database: Gene Ontology annotations
Description: Any process that stops, prevents or reduces the frequency, rate or extent of signaling via the CD40 signaling pathway.
Identifier: GO:2000349
Synonyms: negative regulation of CD40 signalling pathway
Parent terms: is a negative regulation of signal transduction; is a regulation of CD40 signaling pathway
Regulates: negatively regulates CD40 signaling pathway
Aspect: biological process
Evidence codes: IEA electronic annotation

Genes annotated directly (1):
- TNFAIP3 (TNF alpha induced protein 3): involved in, IEA
